# En2 (engrailed 2)

Organism: Mus musculus
Source: TFLink, small-scale evidence

Targets (1):
- Pax5 (paired box 5): inferred by curator [TRRUST]; PMID 29087512, 11124114
